mir-500
Homo sapiens, miEAA, miRBase Family precursor

microRNAs (4):
hsa-mir-501 hsa-mir-502 hsa-mir-500b hsa-mir-500a
